Organism: Homo sapiens
Source: Rat Genome Database disease ontology annotations
Evidence codes: IAGP association of genotype and phenotype

Genes annotated directly (2):
- EPO (erythropoietin): IAGP from ClinVar; IAGP from OMIM
- IKZF1 (IKAROS family zinc finger 1): IAGP from ClinVar PMID:28492532

Disease: Diamond-Blackfan Anemia-Like
Identifier: DOID:9009142
Synonyms: DBAL
Parent terms: is a Diamond-Blackfan anemia
